Organism: Drosophila melanogaster
Source: Gene Ontology annotations
Aspect: cellular component
Evidence codes: IBA biological aspect of ancestor; IEA electronic annotation

Genes annotated directly (3):
- Clbn (Caliban): part of, IBA
- Ltn1 (Listerin E3 ubiquitin protein ligase 1): part of, IEA; IBA
- Nulp1 (Nuclear localized protein 1): part of, IBA

GO term: RQC complex
A multiprotein complex that forms a stable complex with large ribosomal subunits (60S in eukaryotes and 50S in prokaryotes) containing stalled polypeptides and triggers their degradation (ribosomal quality control). In budding yeast, this complex includes Cdc48p, Rkr1p, Tae2p, Rqc1p, Npl4p and Ufd1p proteins.
Identifier: GO:1990112
Synonyms: ribosome quality control complex; ribosome-bound quality control complex
Parent terms: is a protein-containing complex
